Organism: Mus musculus
Source: miEAA, KEGG mature

microRNAs (90):
mmu-let-7b-5p, mmu-miR-1195, mmu-miR-1199-5p, mmu-miR-124-3p, mmu-miR-125a-3p, mmu-miR-1264-5p, mmu-miR-129-5p, mmu-miR-129b-5p, mmu-miR-136-5p, mmu-miR-149-5p, mmu-miR-15a-5p, mmu-miR-17-5p, mmu-miR-181a-5p, mmu-miR-1948-3p, mmu-miR-1958, mmu-miR-19b-3p, mmu-miR-1b-5p, mmu-miR-200a-3p, mmu-miR-24-3p, mmu-miR-26a-5p, mmu-miR-291a-3p, mmu-miR-294-3p, mmu-miR-295-3p, mmu-miR-297a-5p, mmu-miR-297b-3p,
mmu-miR-298-5p, mmu-miR-301b-3p, mmu-miR-302a-3p, mmu-miR-302b-3p, mmu-miR-302c-3p, mmu-miR-302d-3p, mmu-miR-3067-5p, mmu-miR-3089-5p, mmu-miR-30e-5p, mmu-miR-3102-5p, mmu-miR-323-5p, mmu-miR-324-3p, mmu-miR-329-3p, mmu-miR-340-5p, mmu-miR-343, mmu-miR-3473c, mmu-miR-34a-5p, mmu-miR-34b-5p, mmu-miR-34c-5p, mmu-miR-362-3p, mmu-miR-362-5p, mmu-miR-377-3p, mmu-miR-425-5p, mmu-miR-449a-5p, mmu-miR-449b,
mmu-miR-449c-5p, mmu-miR-465a-3p, mmu-miR-465b-3p, mmu-miR-465c-3p, mmu-miR-466a-3p, mmu-miR-466b-3p, mmu-miR-466c-3p, mmu-miR-466d-3p, mmu-miR-466d-5p, mmu-miR-466e-3p, mmu-miR-466f, mmu-miR-466f-3p, mmu-miR-466f-5p, mmu-miR-466h-3p, mmu-miR-466i-3p, mmu-miR-466i-5p, mmu-miR-466k, mmu-miR-466l-5p, mmu-miR-466m-3p, mmu-miR-466n-3p, mmu-miR-466o-3p, mmu-miR-466p-3p, mmu-miR-467g, mmu-miR-505-3p, mmu-miR-5101,
mmu-miR-665-3p, mmu-miR-669c-5p, mmu-miR-669f-3p, mmu-miR-669m-3p, mmu-miR-669o-5p, mmu-miR-692, mmu-miR-6951-3p, mmu-miR-709, mmu-miR-7116-3p, mmu-miR-742-3p, mmu-miR-743a-3p, mmu-miR-743b-3p, mmu-miR-759, mmu-miR-7b-5p, mmu-miR-9-5p

microRNA set: Other types of O-glycan biosynthesis
